Relations of Homo sapiens HCFC1R1 in curated interaction databases, through Pathway Commons

HCFC1R1 interacts with APP (BioGRID) [PMID 21832049]; HCFC1 (IntAct/BioGRID/HPRD) [PMID 12235138, 28514442, 33961781]; NSG2 (HPRD) [PMID 16169070]; OGT (IntAct/BioGRID) [PMID 28514442, 33961781].